retrotransposon silencing (GO:0010526)
Homo sapiens, miEAA, GO Annotations indirect mature

microRNAs (62):
hsa-let-7b-5p, hsa-miR-1-3p, hsa-miR-106a-5p, hsa-miR-106b-5p, hsa-miR-1180-5p, hsa-miR-122-3p, hsa-miR-124-3p, hsa-miR-1247-3p, hsa-miR-1251-3p, hsa-miR-1281, hsa-miR-142-5p, hsa-miR-1468-3p, hsa-miR-155-5p, hsa-miR-15a-5p, hsa-miR-15b-5p, hsa-miR-16-5p, hsa-miR-17-5p, hsa-miR-192-3p, hsa-miR-195-5p, hsa-miR-196a-5p, hsa-miR-1976, hsa-miR-203a-3p, hsa-miR-20a-5p, hsa-miR-20b-5p, hsa-miR-216b-5p,
hsa-miR-26a-5p, hsa-miR-3201, hsa-miR-335-5p, hsa-miR-34a-5p, hsa-miR-3609, hsa-miR-4279, hsa-miR-4484, hsa-miR-4485-5p, hsa-miR-4722-3p, hsa-miR-4776-3p, hsa-miR-4791, hsa-miR-4796-3p, hsa-miR-519d-3p, hsa-miR-526b-3p, hsa-miR-541-5p, hsa-miR-548ah-5p, hsa-miR-548aj-5p, hsa-miR-548an, hsa-miR-548aw, hsa-miR-548f-5p, hsa-miR-548g-5p, hsa-miR-548x-5p, hsa-miR-5585-3p, hsa-miR-5590-3p, hsa-miR-615-3p,
hsa-miR-629-5p, hsa-miR-6727-3p, hsa-miR-6747-3p, hsa-miR-6768-3p, hsa-miR-6778-3p, hsa-miR-6814-3p, hsa-miR-6819-3p, hsa-miR-6872-5p, hsa-miR-6877-3p, hsa-miR-7114-3p, hsa-miR-7973, hsa-miR-93-5p
